synaptobrevin 2-SNAP-25-syntaxin-1a complex
Mus musculus, Gene Ontology annotations

A SNARE complex that contains synaptobrevin 2 (VAMP2), SNAP-25, and syntaxin 1a (or orthologs thereof).

Identifier: GO:0070044
Parent terms: is a SNARE complex
Aspect: cellular component
Evidence codes: IBA biological aspect of ancestor; IDA direct assay; IEA electronic annotation; ISO sequence orthology

Genes annotated directly (5):
- Napa (N-ethylmaleimide sensitive fusion protein attachment protein alpha): part of, IDA PMID:21040848; IBA; IEA; ISO PMID:7553862
- Napb (N-ethylmaleimide sensitive fusion protein attachment protein beta): part of, IDA PMID:21040848; IBA; IEA
- Snap25 (synaptosomal-associated protein 25): part of, ISO; IEA; ISO PMID:7553862
- Stx1a (syntaxin 1A (brain)): part of, IDA PMID:15935055; IDA PMID:21040848; ISO; IEA; 1 more
- Vamp2 (vesicle-associated membrane protein 2): part of, IDA PMID:21040848; ISO; ISO PMID:7553862
